Gene set: PMC6625127-MGG3-7-e00742-s001.docx-1-ERBB3 ERBB3
Species: Homo sapiens
Database: Enrichr library Rummagene kinases
Study: PMC6625127
Set type: gene sets mined from supplementary tables of open-access papers
Resource: https://rummagene.com/

Genes (85):
- CCND1 (cyclin D1)
- CCNE2 (cyclin E2)
- CCNH (cyclin H)
- CDK4 (cyclin dependent kinase 4)
- CDK7 (cyclin dependent kinase 7)
- CKS1B (CDC28 protein kinase regulatory subunit 1B)
- CUL1 (cullin 1)
- ERBB4 (erb-b2 receptor tyrosine kinase 4)
- EREG (epiregulin)
- FGF1 (fibroblast growth factor 1)
- FGF10 (fibroblast growth factor 10)
- FGF16 (fibroblast growth factor 16)
- FGF17 (fibroblast growth factor 17)
- FGF18 (fibroblast growth factor 18)
- FGF19 (fibroblast growth factor 19)
- FGF2 (fibroblast growth factor 2)
- FGF20 (fibroblast growth factor 20)
- FGF22 (fibroblast growth factor 22)
- FGF23 (fibroblast growth factor 23)
- FGF3 (fibroblast growth factor 3)
- FGF4 (fibroblast growth factor 4)
- FGF5 (fibroblast growth factor 5)
- FGF6 (fibroblast growth factor 6)
- FGF7 (fibroblast growth factor 7)
- FGF8 (fibroblast growth factor 8)
- FGF9 (fibroblast growth factor 9)
- FGFR1 (fibroblast growth factor receptor 1)
- FGFR2 (fibroblast growth factor receptor 2)
- FGFR3 (fibroblast growth factor receptor 3)
- FGFR4 (fibroblast growth factor receptor 4)
- FRS2 (fibroblast growth factor receptor substrate 2)
- FYN (FYN proto-oncogene, Src family tyrosine kinase)
- GAB1 (GRB2 associated binding protein 1)
- GRB2 (growth factor receptor bound protein 2)
- HBEGF (heparin binding EGF like growth factor)
- IER3 (immediate early response 3)
- INS (insulin)
- INSR (insulin receptor)
- IRS1 (insulin receptor substrate 1)
- IRS2 (insulin receptor substrate 2)
- KIT (KIT proto-oncogene, receptor tyrosine kinase)
- KITLG (KIT ligand)
- KL (klotho)
- KLB (klotho beta)
- LCK (LCK proto-oncogene, Src family tyrosine kinase)
- MAPK1 (mitogen-activated protein kinase 1)
- MAPK3 (mitogen-activated protein kinase 3)
- MAX (MYC associated transcriptional regulator X)
- MNAT1 (MNAT1 component of CDK activating kinase)
- MYL11 (myosin light chain 11)
- MYL3 (myosin light chain 3)
- MYL4 (myosin light chain 4)
- MYL6 (myosin light chain 6)
- MYL6B (myosin light chain 6B)
- MYL7 (myosin light chain 7)
- MYL9 (myosin light chain 9)
- MYLK (myosin light chain kinase)
- NEB (nebulin)
- NRG1 (neuregulin 1)
- NRG2 (neuregulin 2)
- NRG3 (neuregulin 3)
- PXN (paxillin)
- SORBS1 (sorbin and SH3 domain containing 1)
- SORBS3 (sorbin and SH3 domain containing 3)
- TCAP (titin-cap)
- TLN1 (talin 1)
- TMOD1 (tropomodulin 1)
- TMOD2 (tropomodulin 2)
- TMOD3 (tropomodulin 3)
- TMOD4 (tropomodulin 4)
- TNNC1 (troponin C1, slow skeletal and cardiac type)
- TNNC2 (troponin C2, fast skeletal type)
- TNNI1 (troponin I1, slow skeletal type)
- TNNI2 (troponin I2, fast skeletal type)
- TNNT1 (troponin T1, slow skeletal type)
- TNNT2 (troponin T2, cardiac type)
- TNNT3 (troponin T3, fast skeletal type)
- TPM1 (tropomyosin 1)
- TPM2 (tropomyosin 2)
- TPM3 (tropomyosin 3)
- TPM4 (tropomyosin 4)
- TRIM72 (tripartite motif containing 72)
- TTN (titin)
- VCL (vinculin)
- VIM (vimentin)
